Organism: Homo sapiens
Source: Harmonizome dataset HMDB Metabolites of Enzymes
Set type: metabolite
Association: protein-metabolite associations by manual literature curation
Measurement: association by literature curation

Genes (34):
- LIPF (lipase F, gastric type)
- PLB1 (phospholipase B1)
- APOE (apolipoprotein E)
- MOGAT2 (monoacylglycerol O-acyltransferase 2)
- CD36 (CD36 molecule (CD36 blood group))
- LPL (lipoprotein lipase)
- PNLIPRP2 (pancreatic lipase related protein 2 (gene/pseudogene))
- CPT1B (carnitine palmitoyltransferase 1B)
- APOA5 (apolipoprotein A5)
- PNLIPRP1 (pancreatic lipase related protein 1)
- P4HB (prolyl 4-hydroxylase subunit beta)
- APOA1 (apolipoprotein A1)
- CPT2 (carnitine palmitoyltransferase 2)
- MOGAT1 (monoacylglycerol O-acyltransferase 1)
- PNLIP (pancreatic lipase)
- LIPC (lipase C, hepatic type)
- CEL (carboxyl ester lipase)
- MOGAT3 (monoacylglycerol O-acyltransferase 3)
- CETP (cholesteryl ester transfer protein)
- CES1 (carboxylesterase 1)
- MGLL (monoglyceride lipase)
- SLC27A1 (solute carrier family 27 member 1)
- DGAT2 (diacylglycerol O-acyltransferase 2)
- LIPA (lipase A, lysosomal acid type)
- PNPLA3 (patatin like domain 3, 1-acylglycerol-3-phosphate O-acyltransferase)
- CPT1A (carnitine palmitoyltransferase 1A)
- DGAT1 (diacylglycerol O-acyltransferase 1)
- LIPG (lipase G, endothelial type)
- APOA4 (apolipoprotein A4)
- LIPE (lipase E, hormone sensitive type)
- PNPLA4 (patatin like domain 4, phospholipase and triacylglycerol lipase)
- APOB (apolipoprotein B)
- APOC3 (apolipoprotein C3)
- MTTP (microsomal triglyceride transfer protein)

Set: TG(18:3(6Z,9Z,12Z)/24:0/18:3(6Z,9Z,12Z))
Link: http://www.hmdb.ca/metabolites/HMDB52929
